GO term: negative regulation of endosome to plasma membrane protein transport
Species: Homo sapiens
Database: Gene Ontology annotations
Description: Any process that stops, prevents or reduces the frequency, rate or extent of endosome to plasma membrane protein transport.
Identifier: GO:1905750
Synonyms: down regulation of endosome to plasma membrane protein transport; down-regulation of endosome to plasma membrane protein transport; downregulation of endosome to plasma membrane protein transport
Parent terms: is a negative regulation of intracellular protein transport; is a negative regulation of protein localization to plasma membrane; is a regulation of endosome to plasma membrane protein transport; is a negative regulation of endocytic recycling
Regulates: negatively regulates endosome to plasma membrane protein transport
Aspect: biological process
Evidence codes: IDA direct assay

Genes annotated directly (1):
- ALDH7A1 (aldehyde dehydrogenase 7 family member A1): involved in, IDA PMID:31492851
